Organism: Homo sapiens
Source: Alliance of Genome Resources disease annotations
Evidence codes: IEA electronic annotation

Associated genes (5):
- ERBB2 (erb-b2 receptor tyrosine kinase 2): marker via orthology, IEA based on Erbb2 (Rno)
- ERBB3 (erb-b2 receptor tyrosine kinase 3): marker via orthology, IEA based on Erbb3 (Rno)
- ERBB4 (erb-b2 receptor tyrosine kinase 4): marker via orthology, IEA based on Erbb4 (Rno)
- NRG1 (neuregulin 1): marker via orthology, IEA based on Nrg1 (Rno)
- PPARGC1A (PPARG coactivator 1 alpha): marker via orthology, IEA based on Ppargc1a (Rno)

Disease: amblyopia
An eye disease that is characterized by poor vision in one eye resulting from the brain failing to process inputs from one eye and over time favors the other eye. The weaker or lazy eye often wanders inward or outward.
Identifier: DOID:10376
Synonyms: amblyopias; Anisometropic Amblyopia; anisometropic amblyopias; Developmental Amblyopia; Developmental Amblyopias; lazy eye
Parent terms: is a eye disease; is a Vision Disorders; is a brain disease
